# Abnormal prolactin level

Organism: Homo sapiens
Source: Enrichr library DisGeNET
Set type: genes associated with a disease
Resource: https://www.disgenet.org

Genes (9):
GLI2, GLI3, HESX1, LHX4, OTX2, POU1F1, PRKAR1A, PROP1, SOX3
